Set: activin receptor activity
Species: Homo sapiens
Database: Harmonizome dataset GO Molecular Function Annotations 2025
Link: http://amigo.geneontology.org/amigo/term/GO:0017002
Set type: molecular function
Association: gene-molecular function associations from curated gene annotations
Measurement: association by literature curation

Genes (9):
- ACVR1 (activin A receptor type 1)
- ACVR1B (activin A receptor type 1B)
- ACVR1C (activin A receptor type 1C)
- ACVR2A (activin A receptor type 2A)
- ACVR2B (activin A receptor type 2B)
- ACVRL1 (activin A receptor like type 1)
- BMPR2 (bone morphogenetic protein receptor type 2)
- TGFBR1 (transforming growth factor beta receptor 1)
- TGFBR2 (transforming growth factor beta receptor 2)
